# Lipoxin A4/FPR2-Related Neutrophil Depression

Organism: Homo sapiens
Source: Enrichr library Elsevier Pathway Collection
Set type: genes taking part in a curated pathway
Resource: http://www.transgene.ru/disease-pathways/

Genes (36):
- ARF6 (ARF GTPase 6)
- CXCL8 (C-X-C motif chemokine ligand 8)
- EGR2 (early growth response 2)
- FOS (Fos proto-oncogene, AP-1 transcription factor subunit)
- FPR2 (formyl peptide receptor 2)
- GRB2 (growth factor receptor bound protein 2)
- GSN (gelsolin)
- IQGAP1 (IQ motif containing GTPase activating protein 1)
- ITGAM (integrin subunit alpha M)
- ITGB2 (integrin subunit beta 2)
- ITPR1 (inositol 1,4,5-trisphosphate receptor type 1)
- JUN (Jun proto-oncogene, AP-1 transcription factor subunit)
- LAT (linker for activation of T cells)
- LCP2 (lymphocyte cytosolic protein 2)
- LSP1 (lymphocyte specific protein 1)
- MAP2K1 (mitogen-activated protein kinase kinase 1)
- MAP2K2 (mitogen-activated protein kinase kinase 2)
- MAPK1 (mitogen-activated protein kinase 1)
- MAPK3 (mitogen-activated protein kinase 3)
- MMP9 (matrix metallopeptidase 9)
- NAB1 (NGFI-A binding protein 1)
- PAK1 (p21 (RAC1) activated kinase 1)
- PDPK1 (3-phosphoinositide dependent protein kinase 1)
- PIK3CG (phosphatidylinositol-4,5-bisphosphate 3-kinase catalytic subunit gamma)
- PIP5K1C (phosphatidylinositol-4-phosphate 5-kinase type 1 gamma)
- PLCB1 (phospholipase C beta 1)
- PLD1 (phospholipase D1)
- PLPP6 (phospholipid phosphatase 6)
- PRKCA (protein kinase C alpha)
- PRKCB (protein kinase C beta)
- PRKCZ (protein kinase C zeta)
- RAC1 (Rac family small GTPase 1)
- RAF1 (Raf-1 proto-oncogene, serine/threonine kinase)
- TIMP2 (TIMP metallopeptidase inhibitor 2)
- TLN1 (talin 1)
- VAV1 (vav guanine nucleotide exchange factor 1)
